Organism: Homo sapiens
Source: ChEA3 tissue library, hematopoietic
Content: genes co-expressed with the factor in samples of this tissue

Co-expressed genes (300):
CTB-161M19.1, FKBP1AP3, HMGB1P7, RPL36P20, AC092646.1, AC092835.2, FSBP, ERCC5, FAM90A12, TAF4B, RP11-82H13.2, GSTM3P2, RP11-115A14.1, ARL13A, C12orf71, BBIP1, ATP11B, CDKN1B, POU2F1, CTD-2182N23.1, CDK14, XXBAC-B562F10.11, GABARAPL3, SRRM2, MARK2,
KMT2D, RP11-142C4.4, SEPTIN9, NFKBIL1, CHMP4B, DDX17, PPP1R9B, RPS10P16, RAPGEF1, ISY1-RAB43, VN1R25P, VN1R37P, TMPPE, ACTR2, EHBP1L1, SAFB, RBM12B, PBX2, TRANK1, VN1R40P, ZFYVE9, NCAPGP1, RP11-1081L13.3, MKRN1, SH3BP5L,
MYH9, CIC, NPEPL1, C11orf42, ANP32A, WASH5P, HNRNPUL2, ZMIZ2, GTF2A1, IQGAP1, FAM90A24, WNK1, PPP3R1, H3-3A, MTPN, HNRNPUL1, CTB-158E9.2, ANAPC2, ZBTB7B, GTF2I, ARHGEF1, RASA3, ATP2A2, POLR2A, TET3,
CNOT3, SNX18, CSDE1, MPEG1, UHMK1, FAM90A11, KLHL11, CANX, PRR12, FAM53B, NEURL4, TGOLN2, TAF15, TPT1, DCAF15, PCDH9, SLC6A6, SRPX2, RAB35, HNRNPA2B1, YBX1, PRKAR1A, SRCAP, CDC5L, ARHGEF2,
WDR81, PPP1R12C, SP1, PROM1, DNAJB2, ARHGAP30, CLASRP, MBD2, RP11-570J4.1, TMEM259, INPPL1, BRD2, CLPTM1, SPI1, EPB41, KDM5C, RARA, VAV2, HNRNPA3, IZUMO4, MT-ND6, ARHGAP35, HNRNPK, SLC36A1, AC013429.5,
NUFIP2, ATXN2L, CYTH1, IGF2R, NFE2L1, AP2B1, PTAR1, VOPP1, SH2B2, NCKAP1L, ATXN7L3, SUN2, TXNIP, ZFAND3, CSRP1, SBF1, EIF4G2, HNRNPUL2-BSCL2, ARRB2, NBEAL2, AC013264.1, MYNN, PHKA2, NDOR1, LENG8,
KIFC2, CSNK1G2, NUMA1, LASP1, ARAP1, WDR82, SBNO2, CNOT1, EIF4H, DEK, SNRNP70, PREX1, RP4-816N1.8, MASTL, PSAP, CTSZ, UBR4, ZNF316, HNRNPH3, MTND2P30, DYNLL2, GMIP, FMNL1, SRSF5, NOP9,
CYBB, KLF13, GRK2, SWT1, PLEKHM2, GSK3B, GAPVD1, FAR1, ATP1A1, MAPK8IP3, TRIP12, PNPLA6, REXO1, PHF2, MTRNR2L1, LRRC19, IQSEC1, TRAJ12, ICE1, ZNF777, MTND2P4, DEXI, MKNK2, ACIN1, CSK,
FZR1, AMDHD2, FCGR2C, RP11-441M10.1, SENP3, POM121, PICALM, DNAJC5, ZFYVE9P1, MAP2K1, ELF4, LPCAT1, PLEC, IL10RA, FAM3C2P, ABHD17A, PTPRJ, HSP90B1, CHD3, NCF2, ARHGAP45, SLC12A6, TLR2, PRKACA, PLXNB2,
PATL1, HLA-B, AP000769.1, RP11-274B21.1, PRRC2A, FURIN, TCIRG1, AHNAK, CICP14, RASAL3, TCF20, FLNA, ARF3, TM9SF3, RP5-867C24.1, KHNYN, UBAP1, AC000078.5, PRAG1, TEPSIN, ZNF646, BMF, DDX39B, DOCK10, WAS,
NCOR2, PALM2AKAP2, TRAPPC14, TTYH3, BTG2, VN1R42P, ETS1, STAT6, RP5-966M1.6, DNM2, KIF5B, FBRS, OGFR, GREB1L, YKT6, ARHGAP24, ZDHHC20, TAP2, PCNX3, RP11-797H7.1, KDM2A, LSM14A, RP11-392O18.2, OSBPL8, FREY1,
MSN, FAM120A, SMCR8, ERF, SMCHD1, TSC22D4, SLC38A11, NADK, UBQLN1, MS4A14, VPS13C, FOXO4, EVI2B, CCDC71L, GSK3A, KDM7A, LTB4R2, MINK1, SPTBN5, MBD6, MYO9B, GIMAP8, COTL1, ITGB2, PTP4A1

Transcription factor: ZNF217 (zinc finger protein 217)
